Organism: Homo sapiens
Source: miEAA, miRPathDB GO Cellular component mature

microRNAs (5):
- hsa-miR-199a-5p
- hsa-miR-125b-5p
- hsa-miR-335-5p
- hsa-miR-145-5p
- hsa-miR-451a

microRNA set: apical plasma membrane
